# uncertain

Organism: Homo sapiens
Source: Harmonizome dataset GeneRIF Biological Term Annotations
Set type: biological term
Association: gene-biological term associations from literature-supported statements describing functions of genes
Measurement: association by literature curation

Genes (50):
- BCL2 (BCL2 apoptosis regulator)
- BRCA1 (BRCA1 DNA repair associated)
- BRCA2 (BRCA2 DNA repair associated)
- CDKN1B (cyclin dependent kinase inhibitor 1B)
- CEBPA (CCAAT enhancer binding protein alpha)
- CLCN7 (Cl-/H+ antiporter 7)
- CXCR1 (C-X-C motif chemokine receptor 1)
- CXCR3 (C-X-C motif chemokine receptor 3)
- CXCR4 (C-X-C motif chemokine receptor 4)
- CYP19A1 (cytochrome P450 family 19 subfamily A member 1)
- EGFR (epidermal growth factor receptor)
- ERBB2 (erb-b2 receptor tyrosine kinase 2)
- EWSR1 (EWS RNA binding protein 1)
- FLT1 (fms related receptor tyrosine kinase 1)
- GHRL (ghrelin and obestatin prepropeptide)
- GOT1 (glutamic-oxaloacetic transaminase 1)
- GRM7 (glutamate metabotropic receptor 7)
- HNF1B (HNF1 homeobox B)
- IL6 (interleukin 6)
- JAK2 (Janus kinase 2)
- KRAS (KRas proto-oncogene, GTPase)
- KRT19 (keratin 19)
- LDHB (lactate dehydrogenase B)
- LDHC (lactate dehydrogenase C)
- LDHD (lactate dehydrogenase D)
- LGALS3 (galectin 3)
- MIR146B (microRNA 146b)
- MIR221 (microRNA 221)
- MIR222 (microRNA 222)
- MMP2 (matrix metallopeptidase 2)
- MS4A1 (membrane spanning 4-domains A1)
- MSH2 (mutS homolog 2)
- MTHFR (methylenetetrahydrofolate reductase)
- NCAM1 (neural cell adhesion molecule 1)
- NEWENTRY
- NKX2-1 (NK2 homeobox 1)
- PCSK9 (proprotein convertase subtilisin/kexin type 9)
- PPARG (peroxisome proliferator activated receptor gamma)
- PROKR2 (prokineticin receptor 2)
- PTX3 (pentraxin 3)
- RYR1 (ryanodine receptor 1)
- RYR2 (ryanodine receptor 2)
- SDC1 (syndecan 1)
- TGFB1 (transforming growth factor beta 1)
- THRA (thyroid hormone receptor alpha)
- TNFRSF11B (TNF receptor superfamily member 11b)
- TNFSF11 (TNF superfamily member 11)
- VEGFA (vascular endothelial growth factor A)
- XRCC3 (X-ray repair cross complementing 3)
- YY1 (YY1 transcription factor)
